Organism: Mus musculus
Source: Enrichr library MGI Mammalian Phenotype Level 4 2024
Set type: genes associated with a phenotype
Resource: http://www.informatics.jax.org/

Genes (17):
- Dnmt3l (DNA methyltransferase 3-like)
- Smchd1 (SMC hinge domain containing 1)
- Dnmt1 (DNA methyltransferase 1)
- Kcnq1ot1 (KCNQ1 overlapping transcript 1)
- GNAS-AS1
- Snrpn (small nuclear ribonucleoprotein N)
- Xist (inactive X specific transcripts)
- Rasgrf1 (RAS protein-specific guanine nucleotide-releasing factor 1)
- Zfp57 (zinc finger protein 57)
- Peg3 (paternally expressed 3)
- Meg3 (maternally expressed 3)
- Igf2 (insulin-like growth factor 2)
- Ehmt2 (euchromatic histone lysine N-methyltransferase 2)
- Dnmt3a (DNA methyltransferase 3A)
- Gnas (GNAS complex locus)
- Tsix (X (inactive)-specific transcript, opposite strand)
- Zfp42 (zinc finger protein 42)

Set: Abnormal Imprinting MP:0003787
